# intracellularly cyclic nucleotide-activated monoatomic cation channel activity

Organism: Sus scrofa
Source: Gene Ontology annotations
Aspect: molecular function
Evidence codes: IEA electronic annotation

Enables the transmembrane transfer of a monoatomic cation by a channel that opens when intracellular cyclic nucleotide has been bound by the channel complex or one of its constituent parts.

Genes annotated directly: enables, IEA (6):
CNGA2, CNGB3, CNGA1, CNGB1, CNGA4, CNGA3

Further genes annotated to more specific terms (4):
HCN2 HCN1 AQP1 HCN4

Identifier: GO:0005221
Synonyms: intracellular cyclic nucleotide activated monoatomic cation channel activity; intracellular cyclic nucleotide-activated monoatomic cation channel activity
Parent terms: is a intracellularly ligand-gated monoatomic ion channel activity; is a cyclic nucleotide-activated monoatomic ion channel activity; is a ligand-gated monoatomic cation channel activity
Child terms with annotated genes: intracellularly cAMP-activated cation channel activity (8); intracellularly cGMP-activated cation channel activity (7)
